Organism: Caenorhabditis elegans
Source: Alliance of Genome Resources disease annotations
Evidence codes: IEA electronic annotation

Associated genes (3):
- gon-2 (LSDAT_euk domain-containing protein;Transient receptor potential channel): implicated via orthology, IEA based on TRPM7 (Hsa)
- gtl-1 (TRPM SLOG domain-containing protein): implicated via orthology, IEA based on TRPM7 (Hsa)
- gtl-2 (LSDAT_euk domain-containing protein): implicated via orthology, IEA based on TRPM7 (Hsa)

Disease: amyotrophic lateral sclerosis-parkinsonism/dementia complex 1
A neurodegenerative disease characterized by chronic, progressive amyotrophic lateral sclerosis and parkinsonism-dementia. Susceptibility to this disease is influenced by heterozygous mutation in TRPM7 on 15q21.2.
Identifier: DOID:0111246
Synonyms: ALS-PDC; amyotrophic lateral sclerosis, Guam form; AMYOTROPHIC LATERAL SCLEROSIS-PARKINSONISM-DEMENTIA COMPLEX; amyotrophic lateral sclerosis, parkinsonism, dementia complex of Guam; Amyotrophic lateral sclerosis-parkinsonism-dementia of Guam syndrome; Guam disease
Parent terms: is a dementia; is a Parkinson's disease; is a amyotrophic lateral sclerosis
